# positive regulation of cardiac muscle cell contraction

Organism: Bos taurus
Source: Gene Ontology annotations
Aspect: biological process
Evidence codes: IEA electronic annotation; ISS sequence or structural similarity

Any process that activates or increases the frequency, rate or extent of cardiac muscle cell contraction.

Genes annotated directly (2):
- ADRB2 (adrenoceptor beta 2): involved in, ISS; IEA
- ATP2A1 (ATPase sarcoplasmic/endoplasmic reticulum Ca2+ transporting 1): involved in, ISS

Identifier: GO:0106134
Parent terms: is a regulation of cardiac muscle cell contraction; is a positive regulation of actin filament-based movement
Regulates: positively regulates cardiac muscle cell contraction
